Organism: Mus musculus
Source: Alliance of Genome Resources curated wild-type expression
Aspect: anatomical structure

Genes expressed here (119):
- Plekhh1 (pleckstrin homology, MyTH4 and FERM domain containing H1): (TS23, RNA in situ); (TS27, RNA in situ)
- Ptch2 (patched 2): (TS28, knock-in reporter)
- Lmbr1l (limb region 1 like): (TS28, knock-in reporter)
- Ly6a (lymphocyte antigen 6 family member A): (TS27, immunohistochemistry) PMID:26540309; (TS28, immunohistochemistry) PMID:26540309
- Isl1 (ISL1 transcription factor, LIM/homeodomain): (TS22, RT-PCR) PMID:39798644
- Wnt2 (WNT family member 2): (TS22, RT-PCR) PMID:39798644; (TS22, RNA in situ) PMID:39798644; 1 more
- Mmp16 (matrix metallopeptidase 16): (TS28, knock-in reporter)
- Tmprss13 (transmembrane protease, serine 13): (TS28, knock-in reporter)
- Casp12 (caspase 12): (TS28, knock-in reporter)
- Tcf21 (transcription factor 21): (TS28, RNA in situ) PMID:9545521
- Lhx4 (LIM homeobox protein 4): (TS23, RNA in situ)
- Rspo2 (R-spondin 2): (TS22, RT-PCR) PMID:39798644
- Slc9a6 (solute carrier family 9 (sodium/hydrogen exchanger), member 6): (TS28, knock-in reporter)
- Tgfbr1 (transforming growth factor, beta receptor I): (TS28, knock-in reporter)
- Gabbr1 (gamma-aminobutyric acid type B receptor subunit 1): (TS28, knock-in reporter)
- Esrra (estrogen related receptor, alpha): (TS28, knock-in reporter)
- Dkk2 (dickkopf WNT signaling pathway inhibitor 2): (TS22, RT-PCR) PMID:39798644
- Sema6c (sema domain, transmembrane domain (TM), and cytoplasmic domain, (semaphorin) 6C): (TS28, knock-in reporter)
- Usf1 (upstream transcription factor 1): (TS23, RNA in situ)
- Gria3 (glutamate receptor, ionotropic, AMPA3 (alpha 3)): (TS28, knock-in reporter)
- Crim1 (cysteine rich transmembrane BMP regulator 1): (TS28, knock-in reporter) PMID:17106887
- Chst3 (carbohydrate sulfotransferase 3): (TS28, knock-in reporter)
- Adamts5 (ADAM metallopeptidase with thrombospondin type 1 motif 5): (TS28, knock-in reporter)
- Mki67 (antigen identified by monoclonal antibody Ki 67): (TS28, immunohistochemistry) PMID:30885509
- Mtmr2 (myotubularin related protein 2): (TS28, knock-in reporter)
- Wnt5a (WNT family member 5A): (TS22, RT-PCR) PMID:39798644
- Six1 (sine oculis-related homeobox 1): (TS24, immunohistochemistry) PMID:39798644; (TS22, immunohistochemistry) PMID:39798644
- Sox11 (SRY (sex determining region Y)-box 11): (TS22, RT-PCR) PMID:39798644
- Sema5a (sema domain, seven thrombospondin repeats (type 1 and type 1-like), transmembrane domain (TM) and short cytoplasmic domain, (semaphorin) 5A): (TS28, knock-in reporter)
- Ndrg2 (N-myc downstream regulated gene 2): (TS23, RNA in situ)
- Grik5 (glutamate receptor, ionotropic, kainate 5 (gamma 2)): (TS28, knock-in reporter)
- Kcnk1 (potassium channel, subfamily K, member 1): (TS27, RNA in situ)
- Prr5l (proline rich 5 like): (TS27, RNA in situ); (TS23, RNA in situ)
- Lims2 (LIM and senescent cell antigen like domains 2): (TS23, RNA in situ)
- Cebpa (CCAAT/enhancer binding protein alpha): (TS23, RNA in situ)
- Ptgs2 (prostaglandin-endoperoxide synthase 2): (TS28, RT-PCR) PMID:9362331
- Tnnc2 (troponin C2, fast): (TS27, RNA in situ)
- Osr1 (odd-skipped related transcription factor 1): (TS27, RNA in situ) PMID:34830270; (TS23, RNA in situ); 2 more
- Ppm1f (protein phosphatase 1F (PP2C domain containing)): (TS28, knock-in reporter)
- Myl9 (myosin, light polypeptide 9, regulatory): (TS23, RNA in situ)
- Dcn (decorin): (TS24, RNA in situ) PMID:7961765
- Slc14a1 (solute carrier family 14 (urea transporter), member 1): (TS27, RNA in situ)
- Hcrtr1 (hypocretin (orexin) receptor 1): (TS28, knock-in reporter)
- Lgr6 (leucine-rich repeat-containing G protein-coupled receptor 6): (TS22, RT-PCR) PMID:39798644
- Bambi (BMP and activin membrane-bound inhibitor): (TS23, RNA in situ)
- Dcun1d3 (defective in cullin neddylation 1 domain containing 3): (TS23, RNA in situ)
- Muc15 (mucin 15): (TS27, RNA in situ)
- Kcnh5 (potassium voltage-gated channel, subfamily H (eag-related), member 5): (TS28, knock-in reporter)
- Fzd1 (frizzled class receptor 1): (TS28, knock-in reporter)
- Efemp2 (epidermal growth factor-containing fibulin-like extracellular matrix protein 2): (TS28, knock-in reporter)
- Elf4 (E74 like ETS transcription factor 4): (TS22, RT-PCR) PMID:39798644
- Foxf2 (forkhead box F2): (TS22, RT-PCR) PMID:39798644
- 1110059G02Rik (RIKEN cDNA 1110059G02 gene): (TS23, RNA in situ)
- Lats2 (large tumor suppressor 2): (TS28, knock-in reporter)
- Axl (AXL receptor tyrosine kinase): (TS28, knock-in reporter)
- Upk1a (uroplakin 1A): (TS24, RT-PCR) PMID:39798644
- Capn7 (calpain 7): (TS28, knock-in reporter)
- Kdm1a (lysine (K)-specific demethylase 1A): (TS22, RNA in situ)
- Nfib (nuclear factor I/B): (TS23, RNA in situ)
- Cops3 (COP9 signalosome subunit 3): (TS23, RNA in situ)
- Crip2 (cysteine rich protein 2): (TS23, RNA in situ)
- Acta2 (actin alpha 2, smooth muscle, aorta): (TS26, immunohistochemistry)
- Fzd10 (frizzled class receptor 10): (TS22, RT-PCR) PMID:39798644
- Upk3bl (uroplakin 3B-like): (TS27, RNA in situ); (TS23, RNA in situ)
- Ldb3 (LIM domain binding 3): (TS23, RNA in situ); (TS27, RNA in situ)
- Abcc6 (ATP-binding cassette, sub-family C member 6): (TS27, immunohistochemistry) PMID:15900406; (TS27, RNA in situ) PMID:15900406
- Six6 (sine oculis-related homeobox 6): (TS23, RNA in situ)
- Ppm1g (protein phosphatase 1G (formerly 2C), magnesium-dependent, gamma isoform): (TS28, knock-in reporter)
- Wnt2b (wingless-type MMTV integration siteWNT): (TS22, RT-PCR) PMID:39798644
- Dnmt1 (DNA methyltransferase 1): (TS22, RNA in situ); (TS23, RNA in situ)
- Cdh1 (cadherin 1): (TS24, RT-PCR) PMID:39798644
- Axin2 (axin 2): (TS23, RNA in situ); (TS22, RNA in situ)
- Bmp7 (bone morphogenetic protein 7): (TS22, RT-PCR) PMID:39798644
- Cacna1c (calcium channel, voltage-dependent, L type, alpha 1C subunit): (TS28, knock-in reporter)
- Rspo3 (R-spondin 3): (TS22, RT-PCR) PMID:39798644
- Adipor2 (adiponectin receptor 2): (TS28, knock-in reporter)
- Grk5 (G protein-coupled receptor kinase 5): (TS28, knock-in reporter)
- Tlcd4 (TLC domain containing 4): (TS23, RNA in situ)
- Adgrb2 (adhesion G protein-coupled receptor B2): (TS28, knock-in reporter)
- Mapkapk2 (MAP kinase-activated protein kinase 2): (TS28, knock-in reporter)
- Wnt5b (WNT family member 5B): (TS25, RNA in situ) PMID:21936019
- Slc40a1 (solute carrier family 40 (iron-regulated transporter), member 1): (TS28, knock-in reporter)
- Pitx1 (paired-like homeodomain transcription factor 1): (TS22, RT-PCR) PMID:39798644
- Gata6 (GATA binding protein 6): (TS22, RT-PCR) PMID:39798644
- Klf4 (Kruppel-like transcription factor 4 (gut)): (TS22, RT-PCR) PMID:39798644; (TS22, immunohistochemistry) PMID:39798644; 1 more
- Gm4258 (predicted gene 4258): (TS27, RNA in situ)
- Gsk3b (glycogen synthase kinase 3 beta): (TS28, knock-in reporter)
- Tspan12 (tetraspanin 12): (TS27, RNA in situ)
- Rgs4 (regulator of G-protein signaling 4): (TS28, knock-in reporter)
- Fut9 (fucosyltransferase 9): (TS23, RNA in situ)
- Tead2 (TEA domain family member 2): (TS23, RNA in situ)
- Aldh1a2 (aldehyde dehydrogenase family 1, subfamily A2): (TS23, RNA in situ)
- Htr4 (5 hydroxytryptamine (serotonin) receptor 4): (TS23, RNA in situ)
- Nr3c1 (nuclear receptor subfamily 3, group C, member 1): (TS23, RNA in situ)
- Eln (elastin): (TS27, RNA in situ) PMID:15900406
- Emilin1 (elastin microfibril interfacer 1): (TS23, RNA in situ)
- Nabp1 (nucleic acid binding protein 1): (TS23, RNA in situ)
- Vim (vimentin): (TS22, RNA in situ) PMID:34830270; (TS27, immunohistochemistry) PMID:34830270; 4 more
- Atp8a1 (ATPase phospholipid transporting 8A1): (TS28, knock-in reporter)
- Prss12 (serine protease 12 neurotrypsin (motopsin)): (TS28, knock-in reporter)
- Mtmr1 (myotubularin related protein 1): (TS28, knock-in reporter)
- Bmp4 (bone morphogenetic protein 4): (TS22, RT-PCR) PMID:39798644; (TS23, RNA in situ)
- Col16a1 (collagen, type XVI, alpha 1): (TS23, RNA in situ) PMID:17452023
- Bmp2 (bone morphogenetic protein 2): (TS22, RT-PCR) PMID:39798644
- Acvrl1 (activin A receptor, type II-like 1): (TS28, knock-in reporter)
- Trim8 (tripartite motif-containing 8): (TS23, RNA in situ)
- Tcf7 (transcription factor 7, T cell specific): (TS23, RNA in situ)
- Tpm2 (tropomyosin 2, beta): (TS23, RNA in situ)
- Hmgb2 (high mobility group box 2): (TS23, RNA in situ)
- Adad1 (adenosine deaminase domain containing 1): (TS23, RNA in situ)
- Pknox1 (Pbx/knotted 1 homeobox): (TS23, RNA in situ)
- Prom1 (prominin 1): (TS24, immunohistochemistry) PMID:39798644; (TS22, immunohistochemistry) PMID:39798644
- Adgre5 (adhesion G protein-coupled receptor E5): (TS28, knock-in reporter)
- Csrp2 (cysteine and glycine-rich protein 2): (TS28, RNA in situ) PMID:11748300; (TS24, RNA in situ) PMID:11748300
- Foxd2 (forkhead box D2): (TS22, RT-PCR) PMID:39798644
- Pitx2 (paired-like homeodomain transcription factor 2): (TS22, RT-PCR) PMID:39798644; (TS23, RNA in situ)
- Cd34 (CD34 antigen): (TS24, immunohistochemistry) PMID:26540309; (TS28, immunohistochemistry) PMID:26540309; 2 more
- Mmp17 (matrix metallopeptidase 17): (TS28, knock-in reporter)
- Esrrg (estrogen-related receptor gamma): (TS23, RNA in situ)

Further genes annotated to more specific terms (17):
Calca Gli1 Mir137 Mir202 Mir503 Mir674 Mir709 Myh11 Nefh Nos1 Ptch1 Robo2 Srf Tgfb1 Th Uchl1 Vip

Structure: lamina propria of bladder
The lamina propria of bladder (lpbl) (TS:22-TS:28) is the thick mesenchymal cell layer of the bladder located between the urothelium and the detrusor muscle of bladder. Contains loose to dense (depending on region) connective tissue (marked by pro-collagen) many small blood vessels and nerves and thin, discontinuous wisps of smooth muscle (marked by smooth muscle markers; smooth muscle actin, desmin and actin). Contains nerve of lamina propria of bladder and is subdivided into suburothelial lamina propria of bladder (syn: suburothelial stroma of bladder, suburothelial mesenchyme of bladder, inner lamina propria of bladder) and outer lamina propria of bladder (syn: muscularis mesenchyme of bladder). These layers differ in their gene expression profile, presence of smooth muscle cells, vascularisation density and proliferation rates. During development the lamina propria of bladder is radially patterned into these two layers due to differentiation of the outer mesenchyme into smooth muscle.
Identifier: EMAPA:30088
Parent terms: part of bladder
Child terms with annotated genes: lamina propria of bladder fundus (9); lamina propria of bladder trigone (9); lamina propria of ventral bladder neck (9); suburothelial lamina propria of bladder (11); outer lamina propria of bladder (12); nerve of lamina propria of bladder (6)
